Organism: Homo sapiens
Source: ChEA3 tissue library, innate immunity
Content: genes co-expressed with the factor in samples of this tissue

Co-expressed genes (300):
TRPM7, SNX13, HELZ, TRIP11, UBR3, PPP4R3B, UBR5, FNIP1, SF3B1, ERCC6L2, SP3, ACAP2, ZBTB11, ZNF518A, CPSF2, TRAPPC8, ATP7A, ATM, RANBP2, ARFGEF1, THUMPD1, SOS2, ASH1L, VPS13C, USP34,
STAG1, ATG2B, BIRC6, ASXL2, NUFIP2, RMND5A, RLIM, SLF2, MYSM1, HECTD1, USP32, USP9X, TASOR, KMT2C, KLHL24, MYCBP2, PPP1R12A, PIK3C2A, FRYL, GABPA, MKLN1, RGPD8, ZYG11B, DNAJC13, SBNO1,
GCC2, ARFGEF2, PCF11, SLMAP, ZNF644, GAPVD1, CHD9, ADAM10, KIF5B, HOOK3, SOCS5, ZNF106, NAA16, PEX1, PPIP5K2, ESCO1, CHM, PHF20L1, CPEB4, GLCE, GIGYF2, CLTC, UBR2, ZNF148, DPP8,
STRN, ROCK1, DOCK11, ARIH1, AGO4, NUP58, BPTF, HERC1, STAM2, TMEM170B, CEP350, PHF3, NBPF1, UHMK1, PHC3, TOGARAM1, TRPS1, WDR44, PANK3, STAG2, LTN1, UBR1, TAF1, CAPN7, PIKFYVE,
CCDC88A, CASP8AP2, STT3B, VPS8, QSER1, NCOA2, ZBTB44, PIK3C3, ANKRD17, TACC1, RAB3GAP2, ZBTB34, WDFY3, LPP, BLTP1, DDX3X, GPR79P, LMBRD2, SON, MAN1A2, PURA, MTR, ARL6IP1, ARHGAP12, ASCC3,
EEA1, KANSL1L, YOD1, CLOCK, SMG1P3, EDEM3, BDP1, SCAF11, SHPRH, ETNK1, DICER1, DNAJB14, TRAPPC11, FBXW7, MLLT10, LNPEP, USP37, NIPBL, ZDHHC20, ZC3H11A, TAX1BP1, HEATR5A, CCSAP, AGGF1, TET3,
SCAF8, ZNF451, CDK13, PPP6R3, ZNF24, DLG1, CEP192, SOCS4, MON2, UBXN7, CHD1, KLHL15, MED23, TBL1XR1, CCNG1, GPATCH2L, COG6, NIN, PKN2, ZZZ3, NCOR1, PBRM1, BAG4, TAOK1, CEP162,
NEK4, VPS13D, LCOR, CREBRF, CNOT6L, PHIP, RIOK3, INTS2, LIN54, SMG1, SMG1P1, HIPK1, LMAN1, RAB11FIP2, PAXBP1, SETD2, EVI5, UFL1, GAS2L3, DENND4C, RALGAPA1, TTC21B, CHD2, RAPGEF6, INO80D,
LRRC58, FGD4, MBNL2, SEC23A, ZNF776, RBM12B, BAZ2B, PDPK1, RBM27, ZFP91, AVL9, SNX30, MAN2A1, BNIP2, AGO3, ROCK2, WAC, TMEM245, ZEB2, GDAP2, CCDC121, ZNF322, SKIC3, C2CD5, CCDC66,
DCP2, PRRC1, KIAA1143, WNK1, PEX13, UGGT1, PDS5A, DYRK1A, UBE4A, ATE1, RNF169, PPP1CC, LATS1, RP11-225N10.3, SIRT1, AFF4, APC, ABCD3, SLK, UTRN, VPS50, ZC3H14, SRBD1, ZNF254, CDKL4,
TULP4, CUL5, ZNF449, CRYBG3, RP11-575G13.2, APPL1, SEL1L, WDR7, SMC5, SPTLC1, EP300, CEP295, BKGD, YTHDF3, PUM1, MTRNR2L12, KLHL20, MIGA1, AQR, CERT1, ALMS1, DCAF10, POLK, KANSL1, OPA1,
TOR1AIP1, ATG14, CTDSPL2, SETX, CCPG1, ATL2, MAP3K2, ST13, CFAP53, LARP4, MCFD2, VPS41, TMED8, FOXN2, TSGA10, REEP3, KIDINS220, CCDC15, BRD10, USF3, MTDH, AGPS, CUL3, MTRNR2L1, UBE4B

Transcription factor: LCORL (ligand dependent nuclear receptor corepressor like)
